MCCC2 (Homo sapiens): relations recorded in curated interaction databases

MCCC2 interacts with ACACA (BioGRID) [PMID 24981860]; ADRB2 (BioGRID) [PMID 23798571]; AGR2 (BioGRID) [PMID 30575818]; ARL5A (BioGRID) [PMID 35844135]; ATP5F1B (BioGRID) [PMID 31536960]; ATP5F1C (BioGRID) [PMID 27499296]; ATP5F1E (BioGRID) [PMID 27499296]; BICD1 (BioGRID) [PMID 28718761]; BIRC3 (BioGRID) [PMID 30948266]; BTRC (BioGRID) [PMID 37689310]; C1QBP (BioGRID) [PMID 27499296]; C9orf78 (BioGRID) [PMID 35241646]; CARS1 (BioGRID) [PMID 35831314]; CCNF (BioGRID) [PMID 36114006]; CEP135 (IntAct) [PMID 35709258]; CFTR (IntAct) [PMID 35156780, 36012204]; CLEC16A (BioGRID) [PMID 36538041]; CORO1B (BioGRID) [PMID 31536960]; CUL3 (IntAct/BioGRID) [PMID 21145461, 35563538]; CYB5B (BioGRID) [PMID 27499296]; DCAF10 (BioGRID) [PMID 37689310]; DCAF15 (BioGRID) [PMID 31452512]; DCAF4 (BioGRID) [PMID 37689310]; DDX3X (IntAct) [PMID 22810585]; DET1 (BioGRID) [PMID 37689310].
MCCC2 interacts with DNAJC4 (BioGRID) [PMID 33957083]; DNAJC7 (BioGRID) [PMID 35831314]; DNM2 (BioGRID) [PMID 35831314]; DVL2 (BioGRID) [PMID 36398662]; DYNC1H1 (BioGRID) [PMID 22939629]; DYRK2 (IntAct) [PMID 32707033]; ECH1 (IntAct/BioGRID) [PMID 26186194, 27499296, 28514442, 33961781]; ECSIT (IntAct/BioGRID) [PMID 24344204]; EED (BioGRID) [PMID 37689310]; EGLN3 (BioGRID) [PMID 26972000]; EIF2AK2 (BioGRID) [PMID 35831314]; EMC2 (BioGRID) [PMID 27342126]; EP300 (BioGRID) [PMID 33742100]; EPS15 (IntAct/BioGRID) [PMID 19380743]; ESR2 (BioGRID) [PMID 29509190]; ESRP2 (BioGRID) [PMID 35831314]; FASTKD3 (IntAct) [PMID 20869947]; FBXL19 (IntAct/BioGRID) [PMID 24981860]; FBXW5 (BioGRID) [PMID 37689310]; GABARAPL2 (IntAct) [PMID 20562859]; GCAT (BioGRID) [PMID 33961781]; H4C1 (BioGRID) [PMID 30804502]; H4C11 (BioGRID) [PMID 30804502]; H4C12 (BioGRID) [PMID 30804502]; H4C13 (BioGRID) [PMID 30804502].
MCCC2 interacts with H4C14 (BioGRID) [PMID 30804502]; H4C15 (BioGRID) [PMID 30804502]; H4C16 (BioGRID) [PMID 30804502]; H4C2 (BioGRID) [PMID 30804502]; H4C3 (BioGRID) [PMID 30804502]; H4C4 (BioGRID) [PMID 30804502]; H4C5 (BioGRID) [PMID 30804502]; H4C6 (BioGRID) [PMID 30804502]; H4C8 (BioGRID) [PMID 30804502]; H4C9 (BioGRID) [PMID 30804502]; HDAC1 (BioGRID) [PMID 34709266]; HDAC11 (IntAct/BioGRID) [PMID 23752268]; HMGCL (BioGRID) [PMID 26344197]; HNRNPA3 (BioGRID) [PMID 35831314]; HNRNPD (BioGRID) [PMID 35831314]; HNRNPL (BioGRID) [PMID 28611215]; HOOK1 (BioGRID) [PMID 28718761]; HSPA8 (BioGRID) [PMID 27684187]; HSPB1 (BioGRID) [PMID 30669930]; HSPB2 (IntAct/BioGRID) [PMID 26465331]; HSPD1 (BioGRID) [PMID 22939629]; HUWE1 (BioGRID) [PMID 25147182]; IFIT1 (IntAct/BioGRID) [PMID 21642987]; INPPL1 (IntAct/BioGRID) [PMID 19380743]; JUN (IntAct) [PMID 25609649].
MCCC2 interacts with KATNB1 (BioGRID) [PMID 37689310]; KATNIP (IntAct) [PMID 26714646]; KBTBD4 (BioGRID) [PMID 33417871]; KDM1A (BioGRID) [PMID 34709266]; L1TD1 (IntAct) [PMID 25702638]; LARP7 (BioGRID) [PMID 26725010]; LGALS3 (BioGRID) [PMID 24755837]; LINC00624 (BioGRID) [PMID 36252997]; LRRK2 (IntAct) [PMID 31046837]; MAP1LC3A (IntAct) [PMID 20562859]; MAPT (IntAct) [PMID 35063084]; MAX (BIND) [PMID 12808131]; MCCC1 (BioGRID) [PMID 24981860, 26344197, 27499296, 33961781]; MRPL58 (IntAct/BioGRID) [PMID 20186120]; MRPS24 (BioGRID) [PMID 33961781]; MTHFD1 (BioGRID) [PMID 35831314]; MYC (BIND/BioGRID) [PMID 12808131, 29467282, 36424410]; NAGA (BioGRID) [PMID 35831314]; NANOG (BioGRID) [PMID 26687479]; NAP1L5 (BioGRID) [PMID 24981860]; NDUFA5 (BioGRID) [PMID 31536960]; NDUFB10 (BioGRID) [PMID 31536960]; NDUFB11 (BioGRID) [PMID 31536960]; NDUFB9 (BioGRID) [PMID 31536960]; NDUFS1 (BioGRID) [PMID 31536960].
MCCC2 interacts with NDUFS7 (BioGRID) [PMID 33961781]; NDUFS8 (BioGRID) [PMID 31536960]; NFKB1 (IntAct) [PMID 25609649]; NIPSNAP3A (BioGRID) [PMID 33961781]; NLE1 (BioGRID) [PMID 37689310]; NLRP7 (BioGRID) [PMID 33838681]; NR2C2 (BioGRID) [PMID 30463901]; NR4A1 (BioGRID) [PMID 33087562]; NTRK1 (BioGRID) [PMID 25921289]; NUP43 (BioGRID) [PMID 37689310]; OGT (BioGRID) [PMID 32994395]; OTUB1 (IntAct/BioGRID) [PMID 26752685]; P4HB (BioGRID) [PMID 31536960]; PAF1 (IntAct/BioGRID) [PMID 24981860]; PAFAH1B1 (BioGRID) [PMID 37689310]; PC (BioGRID) [PMID 24981860]; PCCA (BioGRID) [PMID 24981860]; PCCB (BioGRID) [PMID 24981860]; PDHA1 (BioGRID) [PMID 34079125]; PER2 (BioGRID) [PMID 35122331]; PHB1 (BioGRID) [PMID 27025967]; PHF21A (BioGRID) [PMID 34709266]; PHKG2 (BioGRID) [PMID 36736316]; PIH1D1 (BioGRID) [PMID 28515276]; PLEKHA4 (BioGRID) [PMID 31091453].
MCCC2 interacts with PMPCA (BioGRID) [PMID 27499296]; PMPCB (BioGRID) [PMID 27499296]; POU5F1 (BioGRID) [PMID 26687479]; PPP2R2B (IntAct) [PMID 19156129]; PREP (BioGRID) [PMID 35831314]; PRKN (BioGRID) [PMID 24244333, 35256949, 35509820]; PRNP (BioGRID) [PMID 36543142]; PTEN (BioGRID) [PMID 21532586]; RAVER1 (BioGRID) [PMID 35831314]; RBX1 (BioGRID) [PMID 30349055]; RCOR1 (BioGRID) [PMID 34709266]; RECK (IntAct/BioGRID) [PMID 28514442, 33961781]; RECQL4 (BioGRID) [PMID 29229926]; RNF113A (BioGRID) [PMID 35819319]; RUFY1 (BioGRID) [PMID 36282215]; RXRA (BioGRID) [PMID 35831314]; SIRT4 (IntAct) [PMID 25525879]; SLFN11 (BioGRID) [PMID 33863777]; SMU1 (BioGRID) [PMID 37689310]; SPRTN (BioGRID) [PMID 33567341]; SSBP2 (BioGRID) [PMID 19759019]; STK4 (IntAct) [PMID 23386615]; TAF1 (BIND) [PMID 12808131]; TAF6 (BioGRID) [PMID 35831314]; TERF1 (BioGRID) [PMID 20811636].
MCCC2 interacts with TERF2 (BioGRID) [PMID 20811636]; TOLLIP (BioGRID) [PMID 33545068]; TP53 (BioGRID) [PMID 31152661]; TPP1 (BioGRID) [PMID 31536960]; TRIM23 (BioGRID) [PMID 35844135]; TRIM25 (BioGRID) [PMID 29117863]; TRIM67 (BioGRID) [PMID 36215168]; TXN (BioGRID) [PMID 35831314]; UBASH3B (IntAct/BioGRID) [PMID 19380743]; VSX1 (IntAct/BioGRID) [PMID 35140242]; WDR5 (BioGRID) [PMID 37689310]; WDR76 (BioGRID) [PMID 37689310]; WDTC1 (BioGRID) [PMID 37689310]; WSB2 (BioGRID) [PMID 37689310]; WWOX (BioGRID) [PMID 30619736]; WWP2 (BioGRID) [PMID 25071155]; YTHDF2 (BioGRID) [PMID 35831314]; ZRANB1 (BioGRID) [PMID 35944360].
MCCC2 is affected by biotinate (IntAct) [PMID 14681455, 17360195, 22869039].
MCCC2 is in a complex with MCCC1 (IntAct/CORUM) [PMID 14681455, 17360195, 22869039].